Organism: Mus musculus
Source: miEAA, miRWalk GO mature

microRNAs (8):
mmu-miR-141-3p mmu-miR-149-5p mmu-miR-200a-3p mmu-miR-30e-5p mmu-miR-324-3p mmu-miR-340-5p mmu-miR-425-5p mmu-miR-9-5p

microRNA set: GO0060322 head development
